27-Hydroxylase Deficiency
Mus musculus, PathWhiz, Enrichment Map gene sets

Identifier: PW000697
Note: members projected from human orthologs

Genes (17):
Cyp39a1, Ch25h, Hsd3b7, Hsd17b4, Cyp8b1, Cyp7b1, Scp2, Cyp7a1, Cyp27a1, Slc27a5, Amacr, Baat, Acox2, Lipa, Akr1d1, Cyp46a1, Akr1c6
